# membrane repolarization during action potential

Organism: Homo sapiens
Source: Gene Ontology annotations
Aspect: biological process
Evidence codes: IBA biological aspect of ancestor; IDA direct assay; IEA electronic annotation; IMP mutant phenotype; ISS sequence or structural similarity

The process in which ions are transported across a membrane such that the membrane potential changes in the direction from the positive membrane potential at the peak of the action potential towards the negative resting potential.

Genes annotated directly (10):
- KCNA1 (potassium voltage-gated channel subfamily A member 1): involved in, IMP PMID:8845167; IEA
- KCNE1 (potassium voltage-gated channel subfamily E regulatory subunit 1): involved in, IDA PMID:11299204; IDA PMID:19646991; IDA PMID:8900283; IBA
- KCNE2 (potassium voltage-gated channel subfamily E regulatory subunit 2): involved in, IMP PMID:10219239; IBA
- KCNE3 (potassium voltage-gated channel subfamily E regulatory subunit 3): involved in, IBA
- KCNE4 (potassium voltage-gated channel subfamily E regulatory subunit 4): involved in, IBA
- KCNE5 (potassium voltage-gated channel subfamily E regulatory subunit 5): involved in, IBA
- KCNH2 (potassium voltage-gated channel subfamily H member 2): involved in, IDA PMID:11953308; IDA PMID:21463633; IDA PMID:7736582
- KCNJ2 (potassium inwardly rectifying channel subfamily J member 2): involved in, IMP PMID:11371347
- KCNK16 (potassium two pore domain channel subfamily K member 16): involved in, ISS
- KCNQ1 (potassium voltage-gated channel subfamily Q member 1): involved in, IDA PMID:11299204; IDA PMID:19646991; IDA PMID:8900283; IEA

Further genes annotated to more specific terms (13):
ATP1A1, KCNJ8, KCND3, KCNJ3, KCNIP2, SCN2B, KCNJ5, KCNN2, YWHAE, KCNH6, KCNA5, ATP1B1, DLG1

Identifier: GO:0086011
Parent terms: is a membrane repolarization; part of action potential
Child terms with annotated genes: membrane repolarization during cardiac muscle cell action potential (21)
